SYN1
Homo sapiens, Harmonizome dataset Pathway Commons Protein-Protein Interactions

synapsin I. This gene is a member of the synapsin gene family. Synapsins encode neuronal phosphoproteins which associate with the cytoplasmic surface of synaptic vesicles. Family members are characterized by common protein domains, and they are implicated in synaptogenesis and the modulation of neurotransmitter release, suggesting a potential role in several neuropsychiatric diseases. This member of the synapsin family plays a role in regulation of axonogenesis and synaptogenesis. The protein encoded serves as a substrate for several different protein kinases and phosphorylation may function in the regulation of this protein in the nerve terminal. Mutations in this gene may be associated with X-linked disorders with primary neuronal degeneration such as Rett syndrome. Alternatively spliced transcript variants encoding different isoforms have been identified. [provided by RefSeq, Jul 2008] (NCBI Entrez Gene Database, 6853)

Link: http://www.ncbi.nlm.nih.gov/gene/6853
Set type: interacting protein
Association: protein-protein associations from low-throughput or high-throughput protein-protein interaction data
Measurement: association by data aggregation

Genes (46):
- ACTB (actin beta)
- AMPH (amphiphysin)
- BIN1 (bridging integrator 1)
- BLM (BLM RecQ like helicase)
- CAMK1 (calcium/calmodulin dependent protein kinase I)
- CAMK2G (calcium/calmodulin dependent protein kinase II gamma)
- CDK5 (cyclin dependent kinase 5)
- CRK (CRK proto-oncogene, adaptor protein)
- CYFIP1 (cytoplasmic FMR1 interacting protein 1)
- DDX5 (DEAD-box helicase 5)
- DNM1 (dynamin 1)
- EGFR (epidermal growth factor receptor)
- ERG (ETS transcription factor ERG)
- GRB2 (growth factor receptor bound protein 2)
- HSPA8 (heat shock protein family A (Hsp70) member 8)
- ITSN2 (intersectin 2)
- KAT5 (lysine acetyltransferase 5)
- MAPK3 (mitogen-activated protein kinase 3)
- NCF1 (neutrophil cytosolic factor 1)
- NCKAP1 (NCK associated protein 1)
- NOS1 (nitric oxide synthase 1)
- NOS1AP (nitric oxide synthase 1 adaptor protein)
- PAK1 (p21 (RAC1) activated kinase 1)
- PAK2 (p21 (RAC1) activated kinase 2)
- PAK3 (p21 (RAC1) activated kinase 3)
- PFN2 (profilin 2)
- PIK3R1 (phosphoinositide-3-kinase regulatory subunit 1)
- PLCG1 (phospholipase C gamma 1)
- PRKACA (protein kinase cAMP-activated catalytic subunit alpha)
- PRKN (parkin RBR E3 ubiquitin protein ligase)
- RAB3A (RAB3A, member RAS oncogene family)
- RASA1 (RAS p21 protein activator 1)
- ROCK2 (Rho associated coiled-coil containing protein kinase 2)
- S100A1 (S100 calcium binding protein A1)
- SH3GL2 (SH3 domain containing GRB2 like 2, endophilin A1)
- SLC18A2 (solute carrier family 18 member A2)
- SLC6A3 (solute carrier family 6 member 3)
- SNCA (synuclein alpha)
- SPTAN1 (spectrin alpha, non-erythrocytic 1)
- SRC (SRC proto-oncogene, non-receptor tyrosine kinase)
- SRRT (serrate, RNA effector molecule)
- SYN2 (synapsin II)
- SYN3 (synapsin III)
- SYT1 (synaptotagmin 1)
- VAMP2 (vesicle associated membrane protein 2)
- VIM (vimentin)
